SPANXN5
Homo sapiens, miEAA, miRTarBase mature

microRNAs (15):
hsa-miR-1269a hsa-miR-1269b hsa-miR-1281 hsa-miR-1288-3p hsa-miR-432-5p hsa-miR-4515 hsa-miR-4529-3p hsa-miR-4661-3p hsa-miR-4740-5p hsa-miR-5009-5p hsa-miR-5193 hsa-miR-660-3p hsa-miR-6881-3p hsa-miR-8058 hsa-miR-877-3p
